Gene list: PMC4268817-13059 2014 551 MOESM21 ESM.xls-IR MISO Diff Minus Bed Infos tx-Unnamed 3 INSR
Species: Homo sapiens
Database: Enrichr library Rummagene kinases
Study: PMC4268817
Set type: gene sets mined from supplementary tables of open-access papers
Resource: https://rummagene.com/

Genes (202):
AAAS, AACS, ACAA1, ADAR, ADARB1, ADH5, ADSS1, ANKRD49, APBB3, ARFGAP1, ARRDC1, ATRX, ATXN2L, AURKAIP1, AURKB, BCKDK, BET1, BTBD3, CAVIN3, CCDC107, CCNG1, CCNT2, CD59, CDC16, CENPV,
CIRBP, CLK1, CLK2, CNTROB, COASY, COL7A1, COL9A3, DCXR, DDIT4, DDT, DDTL, DDX39A, DDX55, DECR2, DENND4B, DHRS4, DHRS4L1, DHRS4L2, DIS3, DNAJB12, DXO, EDC4, EIF3F, EIF3J, ERBIN,
EWSR1, EZH2, FAM234B, FANCL, FOS, GABRE, GATD1, GBA2, GGCX, GIGYF1, GLT8D1, GNL3, GOLGA5, GPAA1, GTPBP2, H2AX, HGS, HNRNPDL, HNRNPM, HSF4, IDH3G, ILF3, IMPA2, INPPL1, IPO9,
IRF2BP2, ISCU, KAT5, KIF18B, KLHDC2, KYNU, LRRC37A, LRRC37A2, LRRC37A3, LRRC37B, MAEA, MAGED1, MAN2C1, MARCHF6, MAST2, MIER1, MPDU1, MRFAP1, MRFAP1L1, MRPL52, MSH5, MSLN, MUC1, MUS81, NAE1,
NARS1, NCAPG2, NCK1, NDOR1, NDUFS8, NELFCD, NGRN, NIPBL, NOP56, NSMCE4A, NUCLEOLIN, NUP205, NUP85, PAFAH1B3, PAN2, PARP10, PARP2, PAXX, PBXIP1, PC, PCED1A, PCGF1, PCID2, PEX16, PHKG2,
PHPT1, PIEZO1, PIGO, PLEKHJ1, PLEKHM2, PMPCB, POLR2C, POMGNT1, PPP1R16A, PRP4K, PSMC3IP, PTGES2, QKI, QSOX1, QTRT1, RAB24, RAB27A, RBM17, RBM3, RBM5, RECQL4, REEP4, RFX5, RNF123, RPL10A,
RPS27, RTL8A, RTL8B, RTL8C, RTN4, SAFB2, SAMD4B, SAT1, SEC16A, SF3B1, SKIC2, SLC25A37, SLC25A39, SLC33A2, SLC37A4, SLC39A13, SLC3A2, SLC52A1, SLC52A2, SMG5, SNRNP27, SPAG5, SPINDOC, SREBF1, SRR,
SRSF5, SUN1, TAF1C, TGFBR1, TINF2, TMEM33, TMSB4X, TNFRSF10A, TNFRSF10B, TNFRSF10C, TNFRSF10D, TNPO2, TPCN1, TRIM41, TRMT2A, TROAP, TTC9C, UBE2T, USP21, VPS9D1, WDR77, XPOT, YBX3, ZBTB35, ZDHHC8,
ZNF276, ZNF740
